# ZNF250 (zinc finger protein 250)

Organism: Homo sapiens
Source: ChEA3 tissue library, hematopoietic
Content: genes co-expressed with the factor in samples of this tissue

Co-expressed genes (300):
XXBAC-BPGBPG34I8.1 ZNF329 RP11-432M8.19 GLYATL1P4 ZNF835 RP11-403D15.1 BCLAF3 MOGAT3 TCF23 PDE4C DRAXIN GGT6 WDR31 HES2 GHR ZNF382 FUT2 SSTR2 AC073065.3 GLB1L3 SLC28A2 CYP1A2 ATP6V0D2 USHBP1 TMEM130
AL031664.1 NPFFR1 SCIN FLT3LG TACC2 TFAP4 KCNJ5 MOBP ZNF843 ADAM29 ACOXL RNF222 PIGR BANF1P4 CPT1C SLC1A6 HAMP CA5A YWHAQP5 COX6CP13 PRR27 OTUD7B TSLIG3C CA6 FAM227A
SLC7A14 MYH7B WTIP DACT3 RP11-15G8.1 C2orf92 LGI1 FBXO27 PLA2G4C ZNF713 CTD-2275D10.2 CTRC HMGB1P39 CHST6 HAP1 PCDHA10 SPIRE2 SULT2A1 POPDC1 ASB18 NPHP1 AC016712.1 P2RX5-TAX1BP3 MARVELD3 RBFOX3
RP11-307A17.2 ZNF716 DENND2A SLC47A1 CFAP74 SLC25A45 MAS1 PRR19 PRKN TSPAN10 RP11-286N22.8 RP11-382D8.5 KCNK3 SLC29A4 SAMD5 AAMDC PCBD2 CCN5 PCDHB1 CCDC142 RP13-130D24.1 PRSS27 CCDC40 SH2D3A FER1L4
SLC52A1 EML1 ITIH5 CIART PTPRM ZNF793 SLC51A DOCK8-AS1 ZNF774 LINC03042 ZBTB8B VSTM4 AL354828.1 FAM3A PLA2R1 ZNF969P NFASC FAM9B NAP1L6P TYRO3 LRRC36 GUSBP2 CATSPERG MAPT RNF207
SCN3B STAC2 TMEM78 TINAGL1 ZNF253 CPNE8 SCRG1 DMC1 HOGA1 CHDH KCNE4 DNAH10OS SYNPO2L RP1-34L19.1 TRPV3 CHRNB4 RP5-961K14.2 MANSC1 RP11-333E13.4 PLPP2 CEP76 CA13 MYO15A PSMD10P2 CEACAM19
KSR2 C5AR2 LHFPL5 APOC1P1 EID2B NOS1 A1BG RIMS2 Z97634.3 CX3CL1 MKRN9P TTC16 RP11-58E21.1 IQANK1 RBM22P2 KB-1980E6.2 ST8SIA1 RPS3P2 ZNF556 ONECUT3 SLC24A2 KIR3DX1 TTBK2 HFE NIM1K
KLB SLC36A2 RPS6P20 DENND2C GJC1 SYP PRELP BMPR1A TNFSF18 HTR1D ZNF674 GTF2IP7 FRMPD3 ARHGDIG HTR1DP1 LRRC74BNL CTC-281F24.3 ODAPH AMD1P1 SLC16A10 TMEM68 RNFT2 GREB1 SPIB SEC14L6
AC005086.3 ZFP14 SVOP C9orf43 CLCN2 MTND4P30 KCTD19 PPP1R13L GIPR TLCD2 MRPS17P1 RERG CYP2B7P CTC-543D15.1 FFAR4 LRRC74B TTYH1 SLC4A5 OTUD6A RP11-382A20.3 DNAL1 ARHGAP8 SLC30A2 MPLKIP STMND1
RP11-503N18.5 LGSN ANXA13 SHISA2 CPAMD8 CTD-2521M24.4 RP11-617J18.1 A2ML1 UBE2Q2P1 PLXNA3 CCDC38 RP11-762H8.2 TIPE3 RP11-314A20.1 LASP1NB CAMK2B ZDHHC8BP ADAMTS7P4 GSDMB AC004076.7 ZNF665 RP11-44F14.1 FARP1 AC002429.5 GTF2IRD1
ZNF490 COL27A1 FER1L5 ZNF157 ARPIN CYP3A43 AP4S1 PDLIM3 BCAS4 GUSBP3 ADAMTS4 PSPN MATN2 RP11-1016B18.1 PTK6 DISP2 ZNF554 RP11-680E19.1 MYCBPAP RSPH10B PAPLN SLC14A2 CCDC27 RPLP0P2 RP11-597G23.1
DFFB ZNF19 CMB9-22P13.1 MAGI2 RP11-209M4.1 CEP126 PLCD3 GP2 CA14 PCDHA5 SORBS2 AL049794.1 SRGAP3 STRA6 NANOGP1 KLF2P4 RP11-2I17.1 PLXDC1 PCDHA9 MS4A10 SIGLEC11 IYD PPM1H AKR1D1 AMD1P4
